Organism: Mus musculus
Source: Mouse Genome Informatics, Mammalian Phenotype annotations of single-gene genotypes

Genes whose perturbation gives this phenotype (8):
- Ar (androgen receptor): Ar<Tfm>/Y PMID:5452809; Ar<tm1.1Verh>/Y PMID:14745012; Ar<tm1.1Jdz>/Y PMID:17317769; 1 more
- Emx2 (empty spiracles homeobox 2): Emx2<tm1Sia>/Emx2<tm1Sia> PMID:9165114
- Gata2 (GATA binding protein 2): Gata2<tm1b(KOMP)Wtsi>/Gata2<+>
- Kiss1r (KISS1 receptor): Kiss1r<tm1.1(KOMP)Vlcg>/Kiss1r<tm1.1(KOMP)Vlcg>
- Nhlh2 (nescient helix loop helix 2): Nhlh2<tm1b(KOMP)Mbp>/Nhlh2<tm1b(KOMP)Mbp>
- Pax2 (paired box 2): Pax2<tm1Pgr>/Pax2<tm1Pgr> PMID:8575306; Pax2<tm1Mbu>/Pax2<tm1Mbu> PMID:10934015
- Pax8 (paired box 8): Pax8<tm1Pgr>/Pax8<tm1Pgr> PMID:17210747
- Wnt9b (WNT family member 9B): Wnt9b<tm1.1Amc>/Wnt9b<tm1.1Amc> PMID:16054034

Phenotype: absent epididymis
absence of the elongated structure connected to the posterior surface of the testis, consisting of the head, body, and tail, which turns sharply on itself to become the ductus deferens (vas deferens)
Identifier: MP:0004727
Parent terms: is a abnormal epididymis morphology
